Organism: Homo sapiens
Source: Harmonizome dataset GO Biological Process Annotations 2025
Set type: biological process
Association: gene-biological process associations from curated gene annotations
Measurement: association by literature curation

Genes (11):
USP17L2, NLRP7, ACP4, CHAC1, MAGEA3, LRRK2, SERPINE2, AKT1, GAS1, SNX12, PRNP

Gene set: negative regulation of protein maturation
Link: http://amigo.geneontology.org/amigo/term/GO:1903318
